MIR663AHG (Homo sapiens): relations recorded in curated interaction databases

MIR663AHG interacts with TRIM25 (BioGRID) [PMID 29117863].